Compound: PD225914
Species: Homo sapiens
Database: Probes & Drugs

Targets (6):
- FTL (ferritin light chain): biochemical pActivity 4.95
- LMNA (lamin A/C): biochemical pActivity 4.65
- MAPT (microtubule associated protein tau): biochemical pActivity 4.95
- KMT2A (lysine methyltransferase 2A): biochemical pActivity 4.85
- ALDH1A1 (aldehyde dehydrogenase 1 family member A1): biochemical pActivity 4.4
- MEN1 (menin 1): biochemical pActivity 4.85
